Organism: Homo sapiens
Source: Gene Ontology annotations
Aspect: biological process
Evidence codes: IBA biological aspect of ancestor; IDA direct assay; IEA electronic annotation; IMP mutant phenotype

Genes annotated directly (3):
- OTULIN: involved in, IDA PMID:23746843; IDA PMID:23806334; IDA PMID:23827681; IDA PMID:24726323; 9 more
- CYLD (CYLD lysine 63 deubiquitinase): involved in, IDA PMID:26997266; IDA PMID:27458237; IDA PMID:27591049
- SPATA2 (spermatogenesis associated 2): involved in, IDA PMID:27458237; IDA PMID:27591049; IEA

GO term: protein linear deubiquitination
A protein deubiquitination process in which a linear polymer of ubiquitin, formed by the amino-terminal methionine (M1) of one ubiquitin molecule and by the carboxy-terminal glycine (G76) of the next, is removed from a protein.
Identifier: GO:1990108
Parent terms: is a protein deubiquitination
